Organism: Homo sapiens
Source: Enrichr library Elsevier Pathway Collection
Set type: genes taking part in a curated pathway
Resource: http://www.transgene.ru/disease-pathways/

Genes (50):
- IL17F (interleukin 17F)
- FYN (FYN proto-oncogene, Src family tyrosine kinase)
- IFNA1 (interferon alpha 1)
- BCL10 (BCL10 immune signaling adaptor)
- IL6R (interleukin 6 receptor)
- JAK1 (Janus kinase 1)
- IL6 (interleukin 6)
- PRKCQ (protein kinase C theta)
- IL6ST (interleukin 6 cytokine family signal transducer)
- IRF4 (interferon regulatory factor 4)
- IFNAR2 (interferon alpha and beta receptor subunit 2)
- IL12RB2 (interleukin 12 receptor subunit beta 2)
- SYK (spleen associated tyrosine kinase)
- JAK2 (Janus kinase 2)
- IFNAR1 (interferon alpha and beta receptor subunit 1)
- MAP3K1 (mitogen-activated protein kinase kinase kinase 1)
- PLCG1 (phospholipase C gamma 1)
- CD247 (CD247 molecule)
- CD3D (CD3 delta subunit of T-cell receptor complex)
- IL23R (interleukin 23 receptor)
- STAT3 (signal transducer and activator of transcription 3)
- IL18 (interleukin 18)
- IRAK1 (interleukin 1 receptor associated kinase 1)
- CD3G (CD3 gamma subunit of T-cell receptor complex)
- ZAP70 (zeta chain of T cell receptor associated protein kinase 70)
- MAP3K7 (mitogen-activated protein kinase kinase kinase 7)
- IL1B (interleukin 1 beta)
- IL1R1 (interleukin 1 receptor type 1)
- FCER1G (Fc epsilon receptor Ig)
- MALT1 (MALT1 paracaspase)
- IL2RG (interleukin 2 receptor subunit gamma)
- IRAK4 (interleukin 1 receptor associated kinase 4)
- JAK3 (Janus kinase 3)
- CARD11 (caspase recruitment domain family member 11)
- TYK2 (tyrosine kinase 2)
- LAT (linker for activation of T cells)
- NFKBIA (NFKB inhibitor alpha)
- TRA (T cell receptor alpha locus)
- CD3E (CD3 epsilon subunit of T-cell receptor complex)
- CD4 (CD4 molecule)
- IL23A (interleukin 23 subunit alpha)
- MYD88 (MYD88 innate immune signal transduction adaptor)
- IL12RB1 (interleukin 12 receptor subunit beta 1)
- IL1RAP (interleukin 1 receptor accessory protein)
- IL21R (interleukin 21 receptor)
- TRB (T cell receptor beta locus)
- LCK (LCK proto-oncogene, Src family tyrosine kinase)
- IL17A (interleukin 17A)
- RORC (RAR related orphan receptor C)
- TRAF6 (TNF receptor associated factor 6)

Set: Th17-Cell Function in Systemic Lupus Erythematosus
